Organism: Caenorhabditis elegans
Source: WormEnrichr library Coexpression Predicted GO Cellular Component 2018
Set type: genes predicted for the term from their co-expression with genes already linked to it

Genes (122):
abi-1 air-1 arl-8 asfl-1 atx-3 bath-41 blos-1 blos-4 C16A3.2 C24D10.6 ccnk-1 ccz-1 cdc-25.1 cdc-42 cdc-7 ced-3 chk-1 cks-1 cpar-1 cpb-3 csn-5 ctns-1 cup-2 cutc-1 cyb-2.1
cyb-2.2 daf-18 daf-41 deps-1 dgtr-1 dhfr-1 dsbn-1 dscc-1 dvc-1 exo-3 exos-3 fsn-1 gld-3 gpd-1 gpd-4 grp-1 gtf-2H3 him-3 his-74 hmg-12 hop-1 htp-1 htz-1 hxk-1 ima-1
ima-2 kbp-4 lin-54 lsm-1 mals-1 meg-1 mei-1 mex-5 mex-6 mlc-5 mrg-1 mxl-1 mxl-2 nse-1 num-1 oma-2 pal-1 par-5 pas-1 pas-6 pbs-2 pbs-4 pie-1 pig-1 pigc-1
plk-2 plp-1 pos-1 pqn-51 prel-1 puf-5 rad-51 rad-54.L ran-1 ran-5 rnf-5 rnp-8 rpb-5 rpt-1 rpt-5 sgt-1 sip-1 ska-1 snpc-1.2 snr-2 snr-4 snr-6 spat-1 spcs-2 spn-4
such-1 sup-17 T01C3.2 T03F1.12 T13F2.2 tac-1 taf-13 tag-296 tag-321 tbp-1 tdpt-1 ubc-9 ubxn-1 unc-59 usip-1 wago-1 wdr-4 wdr-5.3 wee-1.3 xpa-1 zipt-11 zyg-11

Set: cortical granule (GO:0060473)
